Gene list: brachycephaly
Species: Homo sapiens
Database: Harmonizome dataset HPO Gene-Disease Associations
Description: An abnormality of skull shape characterized by a decreased anterior-posterior diameter. That is, a cephalic index greater than 81%. Alternatively, an apparently shortened anteroposterior dimension (length) of the head compared to width. (Human Phenotype Ontology, HP_0000248)
Link: http://compbio.charite.de/hpoweb/showterm?id=HP:0000248
Set type: phenotype
Association: gene-phenotype associations by mapping disease genes to disease phenotypes
Measurement: association by data aggregation

Genes (64):
ACOX1, ADAMTS10, ADSL, AGA, ALDH18A1, ALX1, ATIC, ATP7A, B3GAT3, BMP4, BUB1B, CDKL5, CHST14, CYP26B1, DSE, EFNB1, EHMT1, ESCO2, FAM20C, FBN1, FBN2, FGFR1, FGFR2, FGFR3, GATA1,
GRIA3, HCFC1, HDAC4, HDAC8, IL11RA, IRX5, MECP2, MEGF8, MGAT2, MMP2, NALCN, NBAS, NEK1, NIPBL, PEX1, PIGL, PIGT, POR, PQBP1, PRKAR1A, PTH1R, RAB18, RAB23, RAB3GAP2, RAI1,
RBM8A, RECQL4, RMRP, SETD5, SLC12A6, SRD5A3, TBC1D20, TECPR2, TMCO1, TWIST1, UBE3A, WASHC5, ZBTB20, ZSWIM6
